# positive regulation of humoral immune response

Organism: Bos taurus
Source: Gene Ontology annotations
Aspect: biological process
Evidence codes: ISS sequence or structural similarity

Any process that activates or increases the frequency, rate, or extent of a humoral immune response.

Genes annotated directly (1):
- ZP3 (zona pellucida glycoprotein 3): involved in, ISS

Further genes annotated to more specific terms (6):
- IL17A (interleukin 17A)
- PGC (progastricsin)
- S100B (S100 calcium binding protein B)
- C3 (complement C3)
- ACOD1 (aconitate decarboxylase 1)
- IL1B (interleukin 1 beta)

Identifier: GO:0002922
Synonyms: up regulation of humoral immune response; up-regulation of humoral immune response; upregulation of humoral immune response
Parent terms: is a regulation of humoral immune response; is a positive regulation of immune response
Regulates: positively regulates humoral immune response
Child terms with annotated genes: positive regulation of antimicrobial humoral response (3); positive regulation of complement activation (3)
